GO term: nucleus (part 2 of 2)
Species: Bos taurus
Database: Gene Ontology annotations
Description: A membrane-bounded organelle of eukaryotic cells in which chromosomes are housed and replicated. In most cells, the nucleus contains all of the cell's chromosomes except the organellar chromosomes, and is the site of RNA synthesis and processing. In some species, or in specialized cell types, RNA metabolism or DNA replication may be absent.
Identifier: GO:0005634
Synonyms: cell nucleus
Parent terms: is a intracellular membrane-bounded organelle
Child terms with annotated genes: nuclear envelope (284); nuclear lumen (2554); nuclear inclusion body (10); germ cell nucleus (12); pronucleus (9); nuclear protein-containing complex (1064)
Aspect: cellular component
Further genes annotated only to more specific terms: 808
Evidence codes: EXP inferred from experiment; IBA biological aspect of ancestor; IDA direct assay; IEA electronic annotation; IMP mutant phenotype; ISS sequence or structural similarity

Genes annotated directly: is active in, IBA | located in, IEA, continued:
ALPK3 ALX3 ANAPC11 ANKRA2 ANKRD1 ANKRD2 ANKRD23 APBB2 APEX2 API5 APOBEC1 ARID3A ARID3B ARID4A ARID4B ARID5B ARK2C ARMC12 ARNT2 ARRB1 ARX ATAD2 ATAD2B ATAD5 ATF5
ATF7 ATF7IP ATM ATN1 ATOH7 ATXN1L AXIN2 BACH2 BAG3 BAG5 BANF2 BARHL1 BARHL2 BARX1 BATF3 BCL2L15 BCORL1 BEND6 BHLHA15 BHLHA9 BHLHE23 BIRC7 BKGD BMP2K BNC1
BRAT1 BRCA2 BRD3 BRD9 BRF1 BRIP1 BRPF1 BRPF3 BRWD1 BSX BUB1B C7H19orf67 CABIN1 CACYBP CALB1 CAMK4 CAND2 CARNMT1 CBFA2T2 CCDC59 CCNC CCNDBP1 CCNG1 CCNL1 CCNL2
CCNP CDC25A CDC6 CDCA2 CDCA4 CDK11 CDK12 CDK19 CDK8 CDKL5 CDKN2D CDX2 CDX4 CEBPD CEBPE CEBPG CEBPZ CENPH CGGBP1 CHD3 CHD4 CHD6 CHD7 CHD8 CHTF18
CITED2 CITED4 CLK1 CLK2 CLK4 CLP1 CMPK1 CMTR2 CNOT12 COMMD5 COQ7 CPSF1 CREB3L1 CREB3L4 CRTC3 CSRNP1 CSRNP2 CSRNP3 CSRP1 CSRP2 CSRP3 CTBP1 CTNNBIP1 CUX2 CYREN
DAXX DAZAP1 DCUN1D1 DCUN1D2 DDIAS DDX5 DEAF1 DIDO1 DLX2 DMBX1 DMRT2 DMRTA1 DMRTA2 DMTF1 DMWD DNAJB8 DNAJC9 DNASE1L3 DND1 DNPH1 DONSON DPF3 DPPA2 DPPA4 DRAP1
DRGX DUSP1 DUSP12 DUSP16 DUSP2 DUSP4 DUSP5 DYRK1A DYRK2 E1B7N2 E1BC56 E1BMK2 E1BMR6 EBF2 EBF3 ECT2 EDF1 EGLN1 EGR2 EGR4 EHF EIF1AD ELF1 ELF4 ELF5
ELK1 EMX1 EN1 EN2 EOMES ERCC6 ERF ERFL ESCO1 ESPL1 ESRRA ESRRG ESX1 ETV1 ETV3L ETV4 ETV6 EVX1 EVX2 EXO1 EYA3 EYA4 EZH1 F1MBT9 F1MEW7
F1MF42 F1MH28 F1MJU1 F1MNQ4 F1MNS7 F1MP59 F1MXH9 F1N3X9 F1N7M4 FABP1 FAM111B FAM120B FAM50A FANCD2 FBH1 FBXO38 FERD3L FEV FEZF1 FEZF2 FGF1 FMN1 FOSL1 FOSL2 FOXA2
FOXA3 FOXB2 FOXC2 FOXD2 FOXD3 FOXD4 FOXE1 FOXE3 FOXF1 FOXF2 FOXG1 FOXI2 FOXJ1 FOXK1 FOXK2 FOXL1 FOXM1 FOXN1 FOXN3 FOXN4 FOXO3 FOXO6 FOXP2 FOXP3 FOXP4
FOXQ1 FOXR1 FOXR2 FXR1 FYRD1 G2E3 G3MWH4 G3MX35 G3MYD1 G3MYU8 G3N080 G3N081 G3N0F3 G3N1X6 G3N2A3 G3N2A6 G3N369 G3X7M5 G3X834 G5E6E8 GABPB2 GADD45A GADD45B GADD45G GATA1
GATA2 GATA4 GATA5 GATA6 GBX1 GBX2 GCFC2 GCHFR GCM1 GCM2 GLI2 GLI3 GLI4 GLIS1 GLIS2 GMNC GPRASP3 GPX4 GRHL2 GRHL3 GSC2 GSX2 GTF2I GTF2IRD2 GTF3A
GTF3C1 GTF3C2 GTF3C3 H1-1 H1-10 H1-3 H1-4 H1-9 H2AC10 H2AC12 H2AC20 H2AC21 H2AC6 H2AJ H2AL3 H2AZ2 H2BC26 H2BK1 H3-3A H3-3D H3-4 H3-5 H4C12 H4C2 HABP4
HAND1 HAND2 HDGFL2 HELT HES2 HES4 HIF3A HIPK1 HIPK2 HIPK3 HIPK4 HIST1H4D HIST2H3D HIVEP1 HIVEP2 HIVEP3 HLF HMBOX1 HMGN1 HMGN3 HMGN4 HMX1 HMX2 HMX3 HNF1A
HNF1B HNRNPL HNRNPLL HNRNPM HNRNPUL2 HOMEZ HOXA1 HOXA11 HOXA13 HOXA2 HOXA3 HOXA5 HOXA7 HOXB1 HOXB13 HOXB2 HOXB5 HOXB7 HOXB8 HOXC10 HOXC11 HOXC5 HOXC6 HOXC8 HOXC9
HOXD1 HOXD11 HOXD13 HOXD3 HOXD9 HSBP1 HSF4 HSPA5 HSPB7 HSPH1 HUWE1 ID3 ID4 IFI35 IGF2BP1 ILRUN ING1 ING2 ING3 INKA1 INO80D IRF2BP2 IRF6 IRF8 IRX1
IRX2 IRX5 IRX6 ISG20 ISX ITPKC JAZF1 JPT1 JRK JRKL KAT6A KAT6B KCNIP3 KDM1A KDM2A KDM4A KDM4B KDM5B KDM5C KDM7A KHDRBS2 KHSRP KIF18B KIF20B KIN
KLF14 KLF16 KLF17 KLF2 KLF9 KLHL31 KMT5B KMT5C KNL1 L3MBTL1 L3MBTL2 LATS2 LBX1 LBX2 LGALS9 LHX2 LHX4 LHX6 LHX8 LHX9 LIG1 LIMK1 LIMK2 LMCD1 LMO1
LMO2 LMX1A LMX1B LOC100139360 LOC100141128 LOC100301024 LOC100847469 LOC100847716 LOC101906855 LOC104968476 LOC104970105 LOC107131556 LOC112441491 LOC112441545 LOC112442214 LOC112445052 LOC112445119 LOC112446467 LOC115945178 LOC132342105 LOC132342110 LOC132344128 LOC132344729 LOC132344755 LOC132346797
LOC507930 LOC509810 LOC521092 LOC523458 LOC524236 LOC524768 LOC525863 LOC526226 LOC532022 LOC533921 LOC536229 LOC613345 LOC613401 LOC614881 LOC618409 LOC618456 LOC781224 LOC781679 LOC785244 LOC786614 LOC787287 LOC787714 LOC790134 LPXN LYL1
MAF MAFA MAFF MAFK MAGEL2 MAK MAMSTR MAPK3 MAPK4 MAPK6 MAPKAPK3 MAPKAPK5 MAZ MBD4 MBD6 MCM3AP MDC1 MEF2B MEIG1 MEIOC MEIS1 MEIS3 MESP1 MESP2 METTL16
METTL23 METTL3 MIS18A MIXL1 MKI67 MKKS MKX MLF2 MLLT10 MLLT6 MND1 MNT MNX1 MRTFB MSC MSGN1 MSH6 MSX2 MTERF4 MTUS1 MX2 MXD1 MXD3 MYBL1 MYCL
MYCN MYF6 MYPOP MYRF MYT1 MZF1 N4BP1 NAIF1 NANOG NCAPH2 NCBP3 NCOA1 NCOA2 NCOA3 NEIL1 NEIL2 NEUROD1 NEUROD2 NEUROD4 NEUROD6 NEUROG1 NEUROG2 NEUROG3 NFATC2 NFE2
NFIL3 NFKB1 NFXL1 NFYC NHLH2 NHLRC1 NKX1-1 NKX1-2 NKX2-2 NKX2-4 NKX2-6 NKX2-8 NKX3-2 NKX6-1 NKX6-2 NKX6-3 NLRC5 NLRP1 NOAZFP NOBOX NOSIP NOTO NOVA2 NPAS1 NPAS4
NPAT NR0B1 NR0B2 NR1D2 NR1H2 NR1H4 NR1I3 NR2E1 NR2E3 NR2F1 NR2F2 NR2F6 NR4A3 NRIP1 NRL NSD1 NSD2 NSMCE4A NTHL1 NUFIP1 NXF3 ODAM OIP5 OLIG1 OLIG2
ONECUT1 ONECUT3 OTUD7A OTX1 OTX2 OVOL1 P0C0S9 P62808 P84227 PADI4 PANK2 PARP10 PARP11 PARP12 PARP14 PARP9 PAX1 PAX2 PAX3 PAX8 PAXBP1 PBX1 PBX3 PBX4 PBXIP1
PCNP PDIK1L PDS5A PDS5B PDX1 PEG3 PER1 PER2 PGR PHAX PHC1 PHC2 PHF1 PHF10 PHF11 PHF12 PHF19 PHF23 PHF7 PHIP PHOX2A PHOX2B PITX1 PITX3 PIWIL1
PKIA PKMYT1 PKNOX1 PKNOX2 PLAG1 PLAGL2 POGZ POLE4 POLH POLL POMP POU2AF2 PPIL4 PPM1A PPM1E PPP1CB PPP1CC PPP1R8 PPP2R5D PPP4C PPP4R2 PPP5C PRDM12 PRDM13 PRDM15
PRDM5 PRDM6 PRDM9 PRKCE PRKDC PROX2 PRRX2 PRX PSMB10 PSMB9 PTF1A PTP4A3 PTPN13 PTPN22 PTTG1 PURB PUS1 PUS10 PUS3 RABL6 RACGAP1 RAD54L2 RAG1 RANGAP1 RARA
RASSF1 RASSF2 RASSF5 RAX2 RBAK RBFOX1 RBFOX3 RBM11 RBM38 RBM46 RBM6 RBMS1 RBMS2 RBPJL RCAN1 RECQL5 REV3L REXO1 RFC1 RFC2 RFC3 RFC4 RFC5 RFX5 RFX6
RFXAP RIF1 RIMBP3B RIPPLY1 RLF RMND5A RNF20 RNF6 RNMT RPS27A RRAGD RRP1B RSBN1 RXRG S100A16 SAFB2 SALL1 SALL4 SAMD7 SASH3 SBNO1 SCAF4 SCAI SCML1 SCML2
SCML4 SCRT1 SCRT2 SENP7 SETD4 SETDB1 SETDB2 SFPQ SGK1 SHOX SHOX2 SIK1 SIM1 SIRT1 SIRT2 SIRT5 SIX1 SIX2 SIX4 SIX5 SIX6 SKIL SKOR2 SLC2A4RG SLF2
SLTM SMARCD1 SMC4 SMNDC1 SMYD4 SNAI3 SOX10 SOX11 SOX12 SOX14 SOX15 SOX17 SOX21 SOX7 SOX8 SOX9 SP110 SP2 SP4 SP5 SP9 SPIB SPIC SPOCD1 SPZ1
SREBF2 SRF SRPK3 SRRM4 SRSF6 SSB SSBP4 ST18 STK11 STK17A STK17B SUBH2BV SUFU SUMO2 SUMO3 TADA2A TADA2B TAL1 TBR1 TBX10 TBX18 TBX2 TBX20 TBX21 TBX22
TBX6 TC2N TCEA1 TCEA3 TCEANC2 TCERG1 TCF24 TCFL5 TCL1A TEF TESMIN TET1 TET2 TFAP2D TFAP2E TFEB TFEC TGIF2 TGS1 THRB THRSP THYN1 TICRR TIGD2 TIGD3
TIPARP TLK1 TLX1 TLX3 TNKS TNKS2 TNPO1 TOP2A TOX3 TP53BP1 TP53INP1 TP53INP2 TP63 TRIM33 TRIM66 TRIP13 TRNP1 TSHZ3 TSNAX TSPYL1 TSPYL2 TWIST1 UBAP2 UBB UBD
UBE2E3 UBE2V1 UBE2Z UBN1 UBP1 UBR5 UBXN2A UBXN7 UFSP2 UHMK1 USF1 USP3 USP5 VAX1 VAX2 VGLL1 VGLL2 VSX2 WBP2 WTAP XPO1 XRN2 YLPM1 ZBTB10 ZBTB18
ZBTB3 ZBTB38 ZBTB40 ZBTB41 ZBTB42 ZBTB44 ZBTB48 ZBTB49 ZBTB7B ZBTB7C ZBTB8B ZBTB9 ZC3H3 ZCWPW1 ZEB1 ZEB2 ZFC3H1 ZFHX2 ZFHX3 ZFHX4 ZFP37 ZFP62 ZFP90 ZFPM1 ZFPM2
ZGRF1 ZHX2 ZHX3 ZIC1 ZIC2 ZIC3 ZIC5 ZKSCAN1 ZKSCAN2 ZKSCAN4 ZKSCAN5 ZKSCAN7 ZNF114 ZNF135 ZNF142 ZNF146 ZNF154 ZNF165 ZNF174 ZNF177 ZNF18 ZNF184 ZNF19 ZNF197 ZNF202
ZNF205 ZNF211 ZNF248 ZNF263 ZNF268 ZNF274 ZNF275 ZNF276 ZNF280B ZNF280C ZNF296 ZNF300 ZNF304 ZNF311 ZNF324 ZNF326 ZNF335 ZNF33B ZNF34 ZNF341 ZNF345 ZNF354A ZNF366 ZNF383 ZNF389
ZNF404 ZNF407 ZNF408 ZNF436 ZNF445 ZNF454 ZNF462 ZNF484 ZNF502 ZNF503 ZNF507 ZNF513 ZNF518A ZNF518B ZNF548 ZNF557 ZNF568 ZNF570 ZNF572 ZNF579 ZNF580 ZNF581 ZNF599 ZNF609 ZNF614
ZNF619 ZNF621 ZNF623 ZNF629 ZNF646 ZNF648 ZNF653 ZNF660 ZNF672 ZNF683 ZNF691 ZNF7 ZNF70 ZNF703 ZNF704 ZNF770 ZNF771 ZNF774 ZNF786 ZNF787 ZNF79 ZNF792 ZNF793 ZNF81 ZNF879
ZNF892 ZSCAN20 ZSCAN23 ZSCAN30 ZSCAN4 ZXDB

Genes annotated directly: is active in, IBA (383):
A0A3Q1LQF9 A0A3Q1M683 A0A3Q1MC38 A0A3Q1MFG6 A0A3Q1MGV5 A0A3Q1MI36 A0A3Q1MMC8 A0A3Q1MQJ9 A0A3Q1MR28 A0A3Q1MR62 A0A3Q1N5M8 ACTL7B ACTR10 AGO1 AGO3 AKTIP ALKBH7 ANXA10 ANXA11 ANXA3 ANXA6 ANXA7 ANXA9 APOBEC2 APOBEC3H
APTX ARB2A ARB2B ARHGEF5 ATMIN ATR AURKA BATF2 BIRC6 BNIP3 BNIP3L BTG4 C11H2orf42 C15H11orf58 CALB2 CALM CC2D1B CCAR2 CCDC124 CCDC137 CCDC69 CCDC82 CCNA1 CCNB2 CCNB3
CCNG2 CCNI2 CCNJ CCNO CDAN1 CDIP1 CDK13 CDK15 CDK17 CDK6 CDKL3 CENPF CENPV CETN1 CHM CKS1B CKS2 CLIP2 CLIP3 CLUL1 CNPPD1 CRABP1 CSNK1A1 CSNK1B CSNK1G1
CSNK1G3 CXXC4 DDX19A DDX4 DDX47 DDX49 DDX51 DET1 DHX30 DICER1 DNASE1 DNASE1L1 DSPP DTYMK E1BHJ0 E1BJ64 EEF1G EIF2AK1 EIF2AK3 EIF2AK4 EIF4B EIF4H EIF6 ENDOG EXOG
EZHIP F1MBW4 F1MNW5 F1MWI1 F1N4W7 FABP12 FABP2 FABP3 FABP6 FABP7 FABP9 FAM53C FGF13 FGF14 FIGN FIGNL2 FXR2 G3MX00 G3N038 G3X6E4 GAMT GEMIN5 GGNBP2 GLRX3 GPATCH1
GPATCH2 GPRASP2 GSK3A H1-7 HACE1 HDHD3 HFM1 HSBP1L1 HSPA13 HSPA14 HSPA1L HSPA2 HSPA4 HSPA6 IFRD1 INPP5E IPMK IQANK1 IRAK2 IRAK4 ISG15 ISG20L2 ITPA ITPKB JMJD4
JMY KIF11 KIF20A KIF3B KIF3C KPNA5 KPNA6 KPNB1 LDB2 LENG8 LIN28A LMO3 LMO4 LOC100138998 LOC100299732 LOC101906939 LOC101907769 LOC107132228 LOC112441479 LOC112445065 LOC112445095 LOC112445144 LOC112445444 LOC112445610 LOC112445612
LOC112445803 LOC112448833 LOC132343974 LOC132344360 LOC132345077 LOC132345588 LOC508073 LOC508820 LOC509805 LOC509870 LOC520372 LOC531775 LOC532174 LOC539009 LOC613358 LOC613515 LOC614741 LOC617695 LOC618701 LOC788328 LOC789863 LPIN3 LTV1 MAEA MAGEB1
MAGEB4 MAGED1 MAGED4B MAGEF1 MAPK10 MAPK11 MAPK13 MAPK14 MAPK9 MAPKAPK2 MEAK7 MIDN MKNK1 MOB3A MOB3B MOB3C MRPL44 MSH5 MYRFL NCAPG NEK2 NGLY1 NKAP NLRP5 NOS2
NOS3 NUDT10 OAZ1 OAZ2 OVCA2 OXR1 PABPC1L PABPC4L PABPC5 PADI3 PAFAH1B1 PALD1 PANK1 PANK3 PANK4 PARD6A PARD6B PATL1 PAXIP1 PCBP4 PDCD2 PFN1 PGBD5 PHF2 PHF24
PIN4 PIWIL3 PKIG PKP4 PLA2G4A PLK4 PLK5 PMP2 PNLDC1 PNO1 POP7 PP2D1 PPCS PPEF1 PPEF2 PPIF PPM1B PPM1N PPP2R5E PPP6R2 PRKAB1 PRKAG2 PRKAG3 PRKCG PRKRA
PRR7 PSMD13 PSMD2 PSMD4 PSMD6 PSMD8 PSMD9 PSMG1 PSPC1 PTGES3 PTMS PTPN12 PTPN18 PUS7L PWWP2B RALYL RBM15B RBMS3 RBP1 RBP5 RCAN2 RCAN3 REXO4 REXO5 RFX4
RFXANK RGCC RGS14 RIOK2 RRAGB RREB1 RRN3 RSPH1 RTCA RTF2 SAC3D1 SBNO2 SCGN SENP1 SENP2 SENP3 SIK2 SIRT3 SIRT7 SKP1 SLC4A1AP SNRNP27 SOBP SORBS3 SPATA24
SPATA33 SPRN SRARP SRRD STK33 STK35 SYNPO SYNPO2L TALDO1 TBCB TEX15 THUMPD1 TLDC2 TNPO2 TOP3B TRDMT1 TRIB2 TRMT10B TRMT10C TRMT112 TRMT9B TSNARE1 TSR2 TTBK1 TTK
TUBG1 TUBG2 UBA6 UBE2C UBE2E1 UBE2N UBE2V2 UBE3D UBE4A UBN2 USP13 USP24 USP26 USP28 USP30 USP42 UTS2R WBP2NL WDR70 WDR76 WTIP XRN1 YBX2 YOD1 ZBTB11
ZC3H11D ZC3H12B ZC3H12D ZCCHC12 ZNF608 ZNF688 ZNF804A ZNF804B

Genes annotated directly: is active in, IBA | located in, IEA; ISS (67):
- ASF1A (anti-silencing function 1A histone chaperone)
- TFAP2A (transcription factor AP-2 alpha)
- MRNIP (MRN complex interacting protein)
- NFIB (nuclear factor I B)
- NR4A2 (nuclear receptor subfamily 4 group A member 2)
- USP1 (ubiquitin specific peptidase 1)
- DXO (decapping exoribonuclease)
- UBLCP1 (ubiquitin like domain containing CTD phosphatase 1)
- SUV39H2 (SUV39H2 histone lysine methyltransferase)
- THAP5 (THAP domain containing 5)
- STAT5B (signal transducer and activator of transcription 5B)
- FUS (FUS RNA binding protein)
- TNP2 (transition protein 2)
- ASF1B (anti-silencing function 1B histone chaperone)
- ZUP1 (zinc finger containing ubiquitin peptidase 1)
- VDR (vitamin D receptor)
- HSPB6 (heat shock protein family B (small) member 6)
- MCM6 (minichromosome maintenance complex component 6)
- TP53 (tumor protein p53)
- ING4 (inhibitor of growth family member 4)
- MAD2L2 (mitotic arrest deficient 2 like 2)
- RNF8 (ring finger protein 8)
- NAP1L1 (nucleosome assembly protein 1 like 1)
- HASPIN (histone H3 associated protein kinase)
- NAP1L4 (nucleosome assembly protein 1 like 4)
- ERCC2 (ERCC excision repair 2, TFIIH core complex helicase subunit)
- PUS7 (pseudouridine synthase 7)
- NFATC1 (nuclear factor of activated T cells 1)
- TSPY (testis specific protein, Y-linked 1)
- MSRB1 (methionine sulfoxide reductase B1)
- SRY (sex determining region Y)
- RTEL1 (regulator of telomere elongation helicase 1)
- NXF1 (nuclear RNA export factor 1)
- VCP (valosin containing protein)
- DDX25 (DEAD-box helicase 25)
- CSNK2A2 (casein kinase 2 alpha 2)
- ESR2 (estrogen receptor 2)
- CITED1 (Cbp/p300 interacting transactivator with Glu/Asp rich carboxy-terminal domain 1)
- ADPRS (ADP-ribosylserine hydrolase)
- URI1 (URI1 prefoldin like chaperone)
- HMGA2 (high mobility group AT-hook 2)
- AICDA (activation induced cytidine deaminase)
- ALX4 (ALX homeobox 4)
- HMGB2 (high mobility group box 2)
- GPBP1 (GC-rich promoter binding protein 1)
- FABP4 (fatty acid binding protein 4, adipocyte)
- RFX2 (regulatory factor X2)
- RBPJ (recombination signal binding protein for immunoglobulin kappa J region)
- PYCARD (PYD and CARD domain containing)
- IRF1 (interferon regulatory factor 1)
- RNF25 (ring finger protein 25)
- SAP18 (Sin3A associated protein 18)
- GATA3 (GATA binding protein 3)
- NR4A1 (nuclear receptor subfamily 4 group A member 1)
- PARN (poly(A)-specific ribonuclease)
- CRX (cone-rod homeobox)
- EID3 (EP300 interacting inhibitor of differentiation 3)
- ADRM1 (ADRM1 26S proteasome ubiquitin receptor)
- CCNA2 (cyclin A2)
- GTF2B (general transcription factor IIB)
- DDB2 (damage specific DNA binding protein 2)
- PTBP1 (polypyrimidine tract binding protein 1)
- SF3B3 (splicing factor 3b subunit 3)
- PRM2 (protamine 2)
- CCND3 (cyclin D3)
- DMRT1 (doublesex and mab-3 related transcription factor 1)
- PKP1 (plakophilin 1)

Genes annotated directly: located in, IEA; ISS (158):
CPSF3, PHF20L1, FKBP6, PCID2, CPSF6, RAN, POLR3H, SNRPD1, TNK2, SYCP3, NSRP1, FBXL5, KRT14, NAA10, HEXD, HDAC8, GTF2E2, TGM2, ADRA1A, SNRPB, CSNK2B, COMMD1, DCTPP1, BABAM1, NTMT1,
PIK3R2, DNAJC2, EMP2, CEP290, PFDN2, SMAD4, RUVBL2, METTL1, PUF60, UBXN6, CTNNBL1, INIP, RNF10, WDR48, PCGF1, NUDT21, MDM4, SMU1, CTNNA1, MTA3, OOEP, LOC281806, VXN, RMP24, SNUPN,
RBM22, IL1A, ANKRD37, HMGB3, WDR77, RPL23A, HEXIM1, KCTD13, CFDP1, ORC4, APP, STEEP1, CFAP299, CNBP, EVC2, IMPDH2, TXNDC9, MAGOH, POLR3K, POLR2I, CWC27, PPIE, WDR5, POLR2J, GADD45GIP1,
DHX9, SPAG8, POLD3, ARPC5, METTL13, PDC, TPX2, DRG1, TH, RNF34, RPS3A, DLST, PRPF4, ORC3, POLR3F, E2F6, SPC24, ROCK2, HINT3, PIH1D1, BUD31, MUSTN1, DSG1, POLR2E, DUSP11,
SNCA, TIPIN, OGFOD1, HEXIM2, CCDC86, SF3A2, MEN1, SMAD2, ASPA, POU2AF1, HNRNPA1, NUBP1, MAGOHB, THAP4, TREX1, PRPF3, DRG2, AGER, MCMBP, PTOV1, SRSF7, CREB1, DUSP18, NMI, MCRIP2,
ALDH7A1, SNRNP40, RBM8A, FBXL4, POU1F1, RAC1, G3BP1, DNA2, TGFB1, PARP1, POLR2F, DCP1B, TNP1, SETMAR, CFAP68, ZFP36, CPLX2, CFTR, POLD1, SPDL1, CRCP, GNAI1, PPP2R3C, NOB1, MCRIP1,
NFYA, BANP, LOXL2, RPLP0, POLR2G, UXT, BRCA1, TONSL

Genes annotated directly: is active in, IEA | located in, IEA (34):
XPO4, MSL2, TASOR2, NELFA, PRDM10, RNH1, NELFB, MACC1, SMARCA1, IPO4, CUL4B, RBM33, OGT, POLQ, YTHDC1, HDAC7, ELK3, TRIM26, STRAP, KAT8, RBM20, AMBRA1, TRIM15, NFKBIL1, PPARD,
TRNT1, NELFCD, ADARB2, RNF7, TLE3, AHDC1, SUPT4H1, ARID3C, RIPK3

Genes annotated directly: located in, IEA | is active in, IBA (52):
AGO2, CCNH, CDK10, CELF3, CENPA, CENPU, DBP, DMRTC2, ETS2, H2AZ1, H2BC12, H2BC15, HBP1, HEY1, HEYL, HINFP, HMG20B, HMGN2, IRAK1, MVP, NCBP2, NFX1, NMRAL1, NR2C1, PHF6,
PSMB8, PTMA, SCNM1, SERGEF, SH3BGRL2, SMARCB1, SWAP70, TARBP2, TCEA2, TCF23, TIGD5, TXN, UACA, UBA52, UBC, ZBTB8A, ZFX, ZFY, ZNF157, ZNF181, ZNF227, ZNF397, ZNF420, ZNF566, ZNF567,
ZNF746, ZSCAN26

Genes annotated directly: is active in, IBA; IEA | located in, IEA (14):
- MYF5 (myogenic factor 5)
- NCAPG2 (non-SMC condensin II complex subunit G2)
- STAT2 (signal transducer and activator of transcription 2)
- ZFP91 (ZFP91 zinc finger protein, atypical E3 ubiquitin ligase)
- FOXI3 (forkhead box I3)
- NR6A1 (nuclear receptor subfamily 6 group A member 1)
- L3MBTL3 (L3MBTL histone methyl-lysine binding protein 3)
- HELQ (helicase, POLQ like)
- ZNF652 (zinc finger protein 652)
- SNIP1 (Smad nuclear interacting protein 1)
- PSMB4 (proteasome 20S subunit beta 4)
- ZNF212 (zinc finger protein 212)
- STAT6 (signal transducer and activator of transcription 6)
- RAX (retina and anterior neural fold homeobox)

Genes annotated directly: is active in, IBA | located in, ISS (16):
P55942, PRKAG1, PDE2A, JMJD6, THAP1, MTNR1A, CDK2, P55943, RGN, MT3, HNRNPK, HSPA8, MT1A, CDKN2B, TEX35, BTG1

Genes annotated directly: is active in, IEA (21):
TNRC18 TUG1 AARS1 MAT2A SCG5 INTS15 INTS1 SPINDOC USP47 PAK2 DDX56 WNK1 NQO1 DNLZ TRAF3IP2 ELANE RRM2 FBXO42 FBXO44 ARMC5 HIGD2A

Genes annotated directly: located in, IEA; ISS | is active in, IBA (66):
- NUDT16 (nudix hydrolase 16)
- TRMT61A (tRNA methyltransferase 61A)
- DCPS (decapping enzyme, scavenger)
- CDCA7 (cell division cycle associated 7)
- SOD1 (superoxide dismutase 1)
- MSH2 (mutS homolog 2)
- AURKB (aurora kinase B)
- TOX4 (TOX high mobility group box family member 4)
- MYB (MYB proto-oncogene, transcription factor)
- APEX1 (apurinic/apyrimidinic endodeoxyribonuclease 1)
- PPARG (peroxisome proliferator activated receptor gamma)
- TDRD3 (tudor domain containing 3)
- FBXL21 (F-box and leucine rich repeat protein 21)
- OSR2 (odd-skipped related transciption factor 2)
- TTC4 (tetratricopeptide repeat domain 4)
- COPRS (coordinator of PRMT5 and differentiation stimulator)
- NMD3 (NMD3 ribosome export adaptor)
- PSMA6 (proteasome 20S subunit alpha 6)
- AKT1 (AKT serine/threonine kinase 1)
- ATF4 (activating transcription factor 4)
- NSMCE1 (NSE1 homolog, SMC5-SMC6 complex component)
- MSX1 (msh homeobox 1)
- CDK2AP2 (cyclin dependent kinase 2 associated protein 2)
- PLCZ1 (phospholipase C zeta 1)
- CDK5 (cyclin dependent kinase 5)
- GATAD1 (GATA zinc finger domain containing 1)
- RBM14 (RNA binding motif protein 14)
- MCM8 (minichromosome maintenance 8 homologous recombination repair factor)
- CDIN1 (CDAN1 interacting nuclease 1)
- NR1H3 (nuclear receptor subfamily 1 group H member 3)
- PRMT5 (protein arginine methyltransferase 5)
- SUV39H1 (SUV39H1 histone lysine methyltransferase)
- KDM8 (lysine demethylase 8)
- IKBKG (inhibitor of nuclear factor kappa B kinase regulatory subunit gamma)
- ARNT (aryl hydrocarbon receptor nuclear translocator)
- SMN2 (survival of motor neuron 2, centromeric)
- GMEB1 (glucocorticoid modulatory element binding protein 1)
- JADE1 (jade family PHD finger 1)
- HMGB4 (high mobility group box 4)
- S100PBP (S100P binding protein)
- CHD1L (chromodomain helicase DNA binding protein 1 like)
- PCLAF (PCNA clamp associated factor)
- RHNO1 (RAD9-HUS1-RAD1 interacting nuclear orphan 1)
- MAPK7 (mitogen-activated protein kinase 7)
- ABITRAM (actin binding transcription modulator)
- SUMO1 (small ubiquitin like modifier 1)
- CRTC2 (CREB regulated transcription coactivator 2)
- SMARCA4 (SWI/SNF related, matrix associated, actin dependent regulator of chromatin, subfamily a, member 4)
- RBFOX2 (RNA binding fox-1 homolog 2)
- CREB3 (cAMP responsive element binding protein 3)
- HES1 (hes family bHLH transcription factor 1)
- NFE2L2 (NFE2 like bZIP transcription factor 2)
- SNAI2 (snail family transcriptional repressor 2)
- XRRA1 (X-ray radiation resistance associated 1)
- FANK1 (fibronectin type III and ankyrin repeat domains 1)
- MAEL (maelstrom spermatogenic transposon silencer)
- MCM3 (minichromosome maintenance complex component 3)
- IRF5 (interferon regulatory factor 5)
- CBY1 (chibby 1, beta catenin antagonist)
- MCM5 (minichromosome maintenance complex component 5)
- CEBPA (CCAAT enhancer binding protein alpha)
- CEBPB (CCAAT enhancer binding protein beta)
- MYG1 (MYG1 exonuclease)
- SLF1 (SMC5-SMC6 complex localization factor 1)
- TRMT6 (tRNA methyltransferase 6 non-catalytic subunit)
- S100A4 (S100 calcium binding protein A4)

Genes annotated directly: is active in, IEA | located in, IEA; ISS (4):
ERCC1, PSMB7, SHMT2, TAF7

Genes annotated directly: is active in, IBA | located in, ISS; IEA (237):
ABRAXAS1, ACTL7A, ADAT2, ADI1, AFG2B, ALKBH8, ALYREF, ANKRD54, ANP32A, ANP32B, APLF, ARID5A, ARIH1, ARPC2, ASCC3, ATF3, BACH1, BANF1, BASP1, BATF, BCCIP, BCL3, BHLHE40, BRD2, BRF2,
CAND1, CARF, CCNB1, CCND1, CCND2, CCNE2, CCNF, CDC25C, CDK1, CDK4, CETN2, CGAS, CHAF1A, CHCT1, CIB1, CLK3, CLU, CMTR1, CRBN, CREB3L3, CREBL2, CRYAA, CRYAB, CSNK1D, CSNK2A1,
CTBP2, CTNNB1, CXXC5, DCUN1D3, DHX36, DNAJB6, DNTTIP1, DPPA3, EGR1, ELAC1, ELP3, EMX2, EXO5, EYA2, FABP5, FAM193B, FBXO25, FBXO32, FEN1, FGF2, FHL2, FLCN, FLI1, FOS, FOXB1,
FOXL2, FOXO1, FOXP1, GABPB1, GID8, H1-0, H1-2, HDGF, HIKESHI, HINT1, HOPX, HP1BP3, HPF1, HSF1, HSP90AA1, HSPA1A, HSPB1, HSPB8, HSPB9, ID2, INKA2, INSM1, IRF3, JUP, KCTD1,
KMT5A, KPNA1, KPNA7, LBH, LIMD1, LOC767968, MAF1, MAFG, MAPK1, MASTL, MCIDAS, MCM7, MCM9, MEF2A, MEF2C, METTL14, METTL18, MLF1, MT2A, MTPN, MYC, MYCBP, MYOG, NEDD8, NEIL3,
NFKBIZ, NGRN, NKX3-1, NLK, NMNAT1, NOL9, NR1D1, NSFL1C, NSMCE2, NTAQ1, NUDT3, NUPR2, NXN, OSR1, P62803, P68432, PABPC1, PARK7, PAX6, PCBP1, PDCD5, PERM1, PIN1, PKP3, PLK1,
PNRC2, POLB, PPARGC1A, PPIA, PPP1CA, PRIMPOL, PROX1, PSIP1, PSMA3, PSMA4, PSMA7, PSMB3, PSMB6, PSME4, PSMG2, PTPA, PWP1, PWWP3A, QKI, QTMAN, RACK1, RANGRF, RBBP7, RBM5, RBM7,
REPIN1, RGS7BP, RITA1, RNF126, RNF168, RNF169, RPAP2, RPS3, RRAGA, RSRC1, RTCB, S100B, SAMHD1, SCX, SETD6, SMARCAD1, SMARCD2, SMC1A, SMYD2, SND1, SPOP, SPRTN, SS18L1, STAT5A, TCF21,
TCIM, TFDP1, THEMIS, TMA16, TRIB3, TRMT10A, TRNAU1AP, TSC22D1, TSN, UBA1, UBL5, UFM1, URM1, USB1, USP12, USP15, USP37, USP4, VRK1, VRK3, VSX1, WASL, WDR4, XBP1, YBX1,
ZC3H12A, ZFP69, ZGPAT, ZNF143, ZNF219, ZNF410, ZNF574, ZNF668, ZNF692, ZNF750, ZNHIT3, ZPR1

Genes annotated directly: part of, IEA (4):
- RGS4 (regulator of G protein signaling 4)
- REL (REL proto-oncogene, NF-kB subunit)
- SYNE2 (spectrin repeat containing nuclear envelope protein 2)
- HAS3 (hyaluronan synthase 3)

Genes annotated directly: located in, ISS; IEA (364):
COMMD4, DGCR8, LSM5, EID2, NAA50, PAGR1, POLR1D, POLR3A, DPH3, ABHD14B, MYO1C, ITGB1BP1, SNU13, SHOC2, CXXC1, FBXO3, BUD23, IGFBP5, SPAST, HORMAD2, SF3A1, ECSIT, RAD21, YTHDF2, STK4,
ANGEL1, BRCC3, PDLIM4, NELFE, ERCC6L2, EEF2, MYD88, SNRPE, RMDN3, SMC3, CSE1L, MOV10, DCAF12, YWHAE, PPID, POLR3C, MAB21L1, TIGAR, DPY30, DHRS7B, ARL3, DYNLL1, PCNA, POLR2K, RHOA,
TENT5B, FUNDC2, NLRP3, EIF2S1, RAP1GDS1, POLR2H, GK, EFTUD2, PSMC4, POLR2A, ACTR2, CHUK, PRKRIP1, CASP6, EIF4EBP1, RNF113A, FYN, DCAF16, TRIM45, SH3BGRL3, SMUG1, THOC7, RIOX1, ATOSB, MRFAP1,
COPS4, ZNF350, PFDN4, ARL2, USP21, SNRPG, SPMIP6, ARPC3, SPMIP9, AGBL5, DNTTIP2, SMARCAL1, AHCY, RPRD1A, PRKCB, VRTN, CNOT9, THAP11, DOK1, UHRF1, BAP1, ACTR3, ZRANB3, DNAJC21, POU4F2,
AUNIP, CHP1, GPR158, EIF4A3, TRAF6, PPIL1, LYRM4, MMS19, CFAP20, ARPC4, LHPP, ELOC, SUDS3, SYCE1, SPC25, SLC39A11, PLRG1, PRMT6, PRR19, NACA, TSLIG2, HSP90AB1, UBE2B, IKZF3, SPMIP5,
BABAM2, DAZAP2, TASL, FHL3, KANSL2, ARL4A, ILK, GTF2E1, TMEM8B, ARGLU1, MBLAC1, PITPNA, EEF1A1, COPS3, ACTB, ZNHIT1, HORMAD1, TRAPPC2, PIERCE1, ARPC1A, PYROXD1, PARL, OSGEP, ANAPC16, TRIM11,
PTHLH, RNF114, GTF2H3, PHB2, CDC5L, MACROD1, SRP54, CIBAR1, BHMT, RNF112, TARS3, STIP1, BRMS1, CIDEC, ARPC1B, KIF22, TENT2, AEBP2, ZNF512, TDP2, DUSP29, CCER1, RAE1, BIRC5, MICAL2,
ZWINT, MED1, REXO2, HLX, DDIT3, DHFR, BMI1, RIDA, MMS22L, AIFM2, NXT2, RBM4, FBXO28, ELP4, POLR3GL, KCTD19, GTF2H2, SHFL, EIF4E, CLIC4, C1QBP, YPEL5, ELL3, IKZF5, SSNA1,
DDX1, GPN3, SNRPF, PCGF5, SERF1B, POLD4, TYMS, TBP, SKIC8, USP10, TERF2IP, POLR2B, FHIT, NIF3L1, IKBKB, EPB41, NME1, SFN, UCHL5, LSM4, TRIM21, RAD23B, LSM8, TMUB1, INTS12,
STN1, DLD, STRADA, JUN, RPUSD4, ANKRD49, POLR2D, TAF13, WDR74, EIF5A, LSM3, SEM1, HNRNPA2B1, CFAP36, USP16, SNX20, MFAP1, PRPF38A, TTC5, HSPB3, CTPS2, GTF2H5, PRMT7, SARS1, ARMC8,
CLIC1, NABP2, POLD2, RANBP10, KCTD15, NOPCHAP1, TRA2B, CDK5R1, RAD23A, CDC27, NASP, SNRPD2, GRWD1, TIPE2, PPP2CB, RGS10, MAP2K6, ZNF639, PKN1, NOL12, MXRA8, RBBP8, RAD51, METTL21C, ZMAT3,
DHX38, HPD, PRR14, ALKBH3, GINS1, GLYR1, NME7, SRSF3, ETAA1, OGDH, PRP4K, CNOT7, COPS9, HDAC1, PSMC5, TPPP, GSKIP, PSMA2, PRPF19, UBE2W, NME2, CINP, TRIP6, U2AF1L4, POLR2L,
MOCS2, QRICH1, KCTD5, PHB1, TFPT, SNRNP70, SNW1, PCGF3, BEX3, BCL6, ALKBH2, ASCL2, USP22, NGDN, GINS4, TRADD, YJU2B, LIMD2, CHTF8, POLR2C, GPN1, NDUFA13, SMAD1, MNS1, POLR1C,
RAB28, PSMC2, ERH, STK38, CSTF2, ANG, PCBD1, ACTL6B, MICAL3, MAPKAP1, GINS3, SPIN2, COPS6, CASC3, RBMXL2, MYO6, NUCKS1, BAX, UBE2L3, SEPHS1, SF3B5, CAMK2N2, DCK, PTPRN, CWC15,
DNAJC17, COMMD3, SLU7, RPS7, XRCC3, KASH5, CAPG, GCAT, DNAJC27, UBA5, GON7, DPH1, DES, ACTN4

Genes annotated directly: is active in, ISS; IBA | located in, ISS; IEA (5):
- AKIRIN2 (akirin 2)
- CCNT1 (cyclin T1)
- DNMT1 (DNA methyltransferase 1)
- PPP2R1A (protein phosphatase 2 scaffold subunit Aalpha)
- ZRANB1 (zinc finger RANBP2-type containing 1)

Genes annotated directly: is active in, ISS | located in, ISS; IEA (4):
- ERCC8 (ERCC excision repair 8, CSA ubiquitin ligase complex subunit)
- INTS7 (integrator complex subunit 7)
- SPSB3 (splA/ryanodine receptor domain and SOCS box containing 3)
- THUMPD2 (THUMP domain containing 2)

Genes annotated directly: located in, ISS (18):
AIF1, ALKBH5, AQP1, CAPN3, CXADR, LOC513055, LUC7L3, PEX19, PIK3R1, PTGIS, RPS6, SIRAL1, SNX10, SRSF1, TGFBR1, TOR1AIP1, ZDHHC20, ZNF438

Complexes and other annotated entities (25):
- lncRNA (ENSBTAG00000048778.1): located in, IEA
- lncRNA (ENSBTAG00000051151.1): located in, IEA
- long non-coding RNA NONBTAT027933.1: located in, IEA
- partial maternally expressed gene 8: located in, IEA
- partial maternally expressed gene 8 transcript variant 1: located in, IEA
- partial maternally expressed gene 8 transcript variant 2: located in, IEA
- partial maternally expressed gene 8 transcript variant 3: located in, IEA
- partial maternally expressed gene 8 transcript variant 4: located in, IEA
- partial maternally expressed gene 8 transcript variant 5: located in, IEA
- partial maternally expressed gene 8 transcript variant 6: located in, IEA
- partial maternally expressed gene 8 transcript variant 7: located in, IEA
- partial maternally expressed gene 8 transcript variant 8: located in, IEA
- proline-rich receptor-like protein kinase PERK10 (MEG8): located in, IEA
- sRNA (ENSBTAG00000048751.1): located in, IEA
- sRNA (ENSBTAG00000050930.1): located in, IEA
- sRNA (ENSBTAG00000051017.1): located in, IEA
- sRNA (ENSBTAG00000051747.1): located in, IEA
- sRNA (ENSBTAG00000051993.1): located in, IEA
- sRNA (ENSBTAG00000052246.1): located in, IEA
- sRNA (ENSBTAG00000052648.1): located in, IEA
- sRNA (ENSBTAG00000052899.1): located in, IEA
- sRNA (ENSBTAG00000054675.1): located in, IEA
- sRNA (ENSBTAG00000054872.1): located in, IEA
- sRNA (ENSBTAG00000054908.1): located in, IEA
- sRNA (ENSBTAG00000055179.1): located in, IEA
